# PD183436

Organism: Homo sapiens
Source: Probes & Drugs

Targets (11):
- HDAC5 (histone deacetylase 5): cellular pActivity 6.82
- HDAC4 (histone deacetylase 4): cellular pActivity 6.82
- HDAC11 (histone deacetylase 11): cellular pActivity 6.82
- HDAC8 (histone deacetylase 8): biochemical pActivity 6.16
- HDAC7 (histone deacetylase 7): cellular pActivity 6.82
- HDAC9 (histone deacetylase 9): cellular pActivity 6.82
- HDAC1 (histone deacetylase 1): cellular pActivity 6.82
- HDAC10 (histone deacetylase 10): cellular pActivity 6.82
- HDAC2 (histone deacetylase 2): cellular pActivity 6.82
- HDAC3 (histone deacetylase 3): cellular pActivity 6.82
- HDAC6 (histone deacetylase 6): cellular pActivity 6.82
